Organism: Homo sapiens
Source: Rat Genome Database disease ontology annotations
Evidence codes: IAGP association of genotype and phenotype

Genes annotated directly (1):
- COL6A3 (collagen type VI alpha 3 chain): IAGP from ClinVar; IAGP from OMIM; IAGP from ClinVar PMID:15689448; 6 more

Disease: dystonia 27
A segmental dystonia characterized by autosomal recessive inheritance of segmental isolated dystonia mainly affecting the craniocervical region and upper limbs with onset in the first 2 decades of life that has material basis in autosomal recessive inheritance of compound heterozygous mutation in the collagen type VI alpha-3 gene on chromosome 2q37.
Identifier: DOID:0090050
Synonyms: AUTOSOMAL RECESSIVE DISTAL HEREDITARY MOTOR NEUROPATHY; DYT27
Parent terms: is a autosomal recessive disease; is a segmental dystonia; is a Collagen VI-related Myopathy
